Set: microfibril
Species: Homo sapiens
Database: Harmonizome dataset GO Cellular Component Annotations 2025
Description: Extracellular matrix components occurring independently or along with elastin. Thought to have force-bearing functions in tendon. In addition to fibrillins, microfibrils may contain other associated proteins. (Gene Ontology, GO_0001527)
Link: http://amigo.geneontology.org/amigo/term/GO:0001527
Set type: cellular component
Association: gene-cellular component associations from curated gene annotations
Measurement: association by literature curation

Genes (12):
- ADAMTS10 (ADAM metallopeptidase with thrombospondin type 1 motif 10)
- ADAMTSL5 (ADAMTS like 5)
- EFEMP2 (EGF-like fibulin extracellular matrix protein 2)
- FBN1 (fibrillin 1)
- FBN2 (fibrillin 2)
- LTBP1 (latent transforming growth factor beta binding protein 1)
- LTBP4 (latent transforming growth factor beta binding protein 4)
- MFAP1 (microfibril associated protein 1)
- MFAP2 (microfibril associated protein 2)
- MFAP4 (microfibril associated protein 4)
- MFAP5 (microfibril associated protein 5)
- THSD4 (thrombospondin type 1 domain containing 4)
